NGF
Rattus norvegicus, Institute of Bioinformatics, Enrichment Map gene sets

Note: members projected from human orthologs

Genes (9):
Prkci, Creb1, Sp1, Frs2, Map2k1, Dnaja3, Mapk1, Mapk3, Elk1
